Organism: Homo sapiens
Source: Enrichr library Elsevier Pathway Collection
Set type: genes taking part in a curated pathway
Resource: http://www.transgene.ru/disease-pathways/

Genes (14):
NEU1 SLC26A6 AVP VKORC1 VDR SPP1 SLC34A1 APRT CAV1 SLC26A1 F2 FN1 PLAU AHSG

Gene list: Proteins Involved in Urolithiasis
